Pathway: 17-alpha-hydroxylase deficiency pathway
Species: Homo sapiens
Database: Rat Genome Database Pathway Ontology annotations
Description: A form of congenital hyperplasia resulting from defects in the CYP17A1 gene.
Identifier: PW:0002166
Parent terms: is a congenital adrenal hyperplasia pathway
Evidence codes: EXP inferred from experiment

Genes annotated directly: EXP from SMPDB (11):
- CYP11B2 (cytochrome P450 family 11 subfamily B member 2)
- CYP21A2 (cytochrome P450 family 21 subfamily A member 2)
- CYP11A1 (cytochrome P450 family 11 subfamily A member 1)
- HSD11B1 (hydroxysteroid 11-beta dehydrogenase 1)
- CYP11B1 (cytochrome P450 family 11 subfamily B member 1)
- HSD11B2 (hydroxysteroid 11-beta dehydrogenase 2)
- AKR1D1 (aldo-keto reductase family 1 member D1)
- HSD3B2 (hydroxy-delta-5-steroid dehydrogenase, 3 beta- and steroid delta-isomerase 2)
- HSD3B1 (hydroxy-delta-5-steroid dehydrogenase, 3 beta- and steroid delta-isomerase 1)
- AKR1C4 (aldo-keto reductase family 1 member C4)
- CYP17A1 (cytochrome P450 family 17 subfamily A member 1)
